# trans-Golgi network (GO:0005802) (part 2 of 2)

Organism: Homo sapiens
Source: miEAA, GO Annotations indirect mature

microRNAs, continued:
hsa-miR-4716-5p, hsa-miR-4717-5p, hsa-miR-4719, hsa-miR-4720-3p, hsa-miR-4721, hsa-miR-4722-3p, hsa-miR-4722-5p, hsa-miR-4723-3p, hsa-miR-4723-5p, hsa-miR-4724-5p, hsa-miR-4725-3p, hsa-miR-4725-5p, hsa-miR-4726-3p, hsa-miR-4726-5p, hsa-miR-4727-3p, hsa-miR-4727-5p, hsa-miR-4728-3p, hsa-miR-4728-5p, hsa-miR-4730, hsa-miR-4731-3p, hsa-miR-4731-5p, hsa-miR-4732-3p, hsa-miR-4732-5p, hsa-miR-4733-5p, hsa-miR-4734,
hsa-miR-4735-5p, hsa-miR-4736, hsa-miR-4738-5p, hsa-miR-4739, hsa-miR-4740-5p, hsa-miR-4742-3p, hsa-miR-4742-5p, hsa-miR-4743-5p, hsa-miR-4745-5p, hsa-miR-4746-3p, hsa-miR-4746-5p, hsa-miR-4747-5p, hsa-miR-4748, hsa-miR-4749-3p, hsa-miR-4749-5p, hsa-miR-4750-3p, hsa-miR-4752, hsa-miR-4753-3p, hsa-miR-4753-5p, hsa-miR-4755-3p, hsa-miR-4755-5p, hsa-miR-4756-3p, hsa-miR-4756-5p, hsa-miR-4757-5p, hsa-miR-4759,
hsa-miR-4762-3p, hsa-miR-4763-3p, hsa-miR-4764-3p, hsa-miR-4764-5p, hsa-miR-4765, hsa-miR-4768-3p, hsa-miR-4768-5p, hsa-miR-4769-3p, hsa-miR-4769-5p, hsa-miR-4770, hsa-miR-4772-3p, hsa-miR-4774-3p, hsa-miR-4775, hsa-miR-4778-3p, hsa-miR-4778-5p, hsa-miR-4779, hsa-miR-4780, hsa-miR-4781-3p, hsa-miR-4782-3p, hsa-miR-4782-5p, hsa-miR-4783-5p, hsa-miR-4784, hsa-miR-4786-3p, hsa-miR-4786-5p, hsa-miR-4789-3p,
hsa-miR-4789-5p, hsa-miR-4793-3p, hsa-miR-4794, hsa-miR-4795-3p, hsa-miR-4795-5p, hsa-miR-4796-3p, hsa-miR-4797-3p, hsa-miR-4797-5p, hsa-miR-4799-5p, hsa-miR-4801, hsa-miR-4803, hsa-miR-483-3p, hsa-miR-483-5p, hsa-miR-484, hsa-miR-485-3p, hsa-miR-485-5p, hsa-miR-486-5p, hsa-miR-487a-5p, hsa-miR-487b-5p, hsa-miR-488-3p, hsa-miR-489-3p, hsa-miR-490-3p, hsa-miR-491-3p, hsa-miR-491-5p, hsa-miR-493-3p,
hsa-miR-493-5p, hsa-miR-494-3p, hsa-miR-495-3p, hsa-miR-495-5p, hsa-miR-497-5p, hsa-miR-498-5p, hsa-miR-4999-3p, hsa-miR-499a-5p, hsa-miR-499b-5p, hsa-miR-5000-3p, hsa-miR-5000-5p, hsa-miR-5001-5p, hsa-miR-5003-3p, hsa-miR-5006-3p, hsa-miR-5006-5p, hsa-miR-5007-3p, hsa-miR-5007-5p, hsa-miR-5008-3p, hsa-miR-5008-5p, hsa-miR-5009-5p, hsa-miR-500a-3p, hsa-miR-500b-3p, hsa-miR-5010-3p, hsa-miR-5010-5p, hsa-miR-5011-3p,
hsa-miR-5011-5p, hsa-miR-503-5p, hsa-miR-504-3p, hsa-miR-5047, hsa-miR-505-3p, hsa-miR-505-5p, hsa-miR-506-3p, hsa-miR-506-5p, hsa-miR-507, hsa-miR-508-3p, hsa-miR-508-5p, hsa-miR-5087, hsa-miR-5088-3p, hsa-miR-5088-5p, hsa-miR-5089-3p, hsa-miR-5089-5p, hsa-miR-5093, hsa-miR-510-3p, hsa-miR-511-3p, hsa-miR-511-5p, hsa-miR-512-3p, hsa-miR-513a-3p, hsa-miR-513a-5p, hsa-miR-513b-3p, hsa-miR-513b-5p,
hsa-miR-513c-3p, hsa-miR-515-3p, hsa-miR-515-5p, hsa-miR-516a-3p, hsa-miR-516b-3p, hsa-miR-516b-5p, hsa-miR-517-5p, hsa-miR-5186, hsa-miR-5189-3p, hsa-miR-5189-5p, hsa-miR-518a-5p, hsa-miR-518c-5p, hsa-miR-518d-5p, hsa-miR-518e-5p, hsa-miR-518f-5p, hsa-miR-5190, hsa-miR-5191, hsa-miR-5192, hsa-miR-5193, hsa-miR-5194, hsa-miR-5195-3p, hsa-miR-5196-3p, hsa-miR-5196-5p, hsa-miR-5197-3p, hsa-miR-519a-3p,
hsa-miR-519a-5p, hsa-miR-519b-3p, hsa-miR-519b-5p, hsa-miR-519c-3p, hsa-miR-519c-5p, hsa-miR-519d-3p, hsa-miR-519d-5p, hsa-miR-519e-3p, hsa-miR-519e-5p, hsa-miR-520a-3p, hsa-miR-520a-5p, hsa-miR-520b-3p, hsa-miR-520c-3p, hsa-miR-520c-5p, hsa-miR-520d-3p, hsa-miR-520d-5p, hsa-miR-520e-3p, hsa-miR-520f-3p, hsa-miR-520f-5p, hsa-miR-520g-3p, hsa-miR-520g-5p, hsa-miR-520h, hsa-miR-522-3p, hsa-miR-522-5p, hsa-miR-523-5p,
hsa-miR-524-5p, hsa-miR-525-5p, hsa-miR-526a-5p, hsa-miR-526b-3p, hsa-miR-526b-5p, hsa-miR-527, hsa-miR-532-3p, hsa-miR-539-5p, hsa-miR-541-3p, hsa-miR-542-3p, hsa-miR-543, hsa-miR-544a, hsa-miR-544b, hsa-miR-545-3p, hsa-miR-545-5p, hsa-miR-548a-5p, hsa-miR-548aa, hsa-miR-548ab, hsa-miR-548ac, hsa-miR-548ad-3p, hsa-miR-548ad-5p, hsa-miR-548ae-3p, hsa-miR-548ae-5p, hsa-miR-548ah-3p, hsa-miR-548ah-5p,
hsa-miR-548aj-3p, hsa-miR-548aj-5p, hsa-miR-548ak, hsa-miR-548al, hsa-miR-548am-3p, hsa-miR-548am-5p, hsa-miR-548an, hsa-miR-548ap-3p, hsa-miR-548ap-5p, hsa-miR-548aq-3p, hsa-miR-548aq-5p, hsa-miR-548ar-5p, hsa-miR-548as-3p, hsa-miR-548as-5p, hsa-miR-548at-3p, hsa-miR-548at-5p, hsa-miR-548au-5p, hsa-miR-548av-3p, hsa-miR-548av-5p, hsa-miR-548aw, hsa-miR-548ay-3p, hsa-miR-548ay-5p, hsa-miR-548b-3p, hsa-miR-548b-5p, hsa-miR-548bb-3p,
hsa-miR-548bb-5p, hsa-miR-548c-3p, hsa-miR-548c-5p, hsa-miR-548d-3p, hsa-miR-548d-5p, hsa-miR-548e-5p, hsa-miR-548f-5p, hsa-miR-548g-3p, hsa-miR-548g-5p, hsa-miR-548h-3p, hsa-miR-548h-5p, hsa-miR-548i, hsa-miR-548j-3p, hsa-miR-548j-5p, hsa-miR-548k, hsa-miR-548l, hsa-miR-548m, hsa-miR-548n, hsa-miR-548o-3p, hsa-miR-548o-5p, hsa-miR-548p, hsa-miR-548q, hsa-miR-548s, hsa-miR-548t-3p, hsa-miR-548v,
hsa-miR-548w, hsa-miR-548x-3p, hsa-miR-548x-5p, hsa-miR-548y, hsa-miR-548z, hsa-miR-550a-3-5p, hsa-miR-550a-5p, hsa-miR-550b-2-5p, hsa-miR-551b-5p, hsa-miR-552-3p, hsa-miR-552-5p, hsa-miR-553, hsa-miR-557, hsa-miR-5571-3p, hsa-miR-5571-5p, hsa-miR-5572, hsa-miR-5579-3p, hsa-miR-5579-5p, hsa-miR-558, hsa-miR-5580-3p, hsa-miR-5580-5p, hsa-miR-5581-5p, hsa-miR-5582-5p, hsa-miR-5583-3p, hsa-miR-5583-5p,
hsa-miR-5584-3p, hsa-miR-5584-5p, hsa-miR-5585-3p, hsa-miR-5586-3p, hsa-miR-5586-5p, hsa-miR-5587-5p, hsa-miR-5588-3p, hsa-miR-5589-3p, hsa-miR-5589-5p, hsa-miR-559, hsa-miR-5590-3p, hsa-miR-5591-3p, hsa-miR-561-3p, hsa-miR-561-5p, hsa-miR-562, hsa-miR-564, hsa-miR-567, hsa-miR-568, hsa-miR-5680, hsa-miR-5681a, hsa-miR-5681b, hsa-miR-5688, hsa-miR-5689, hsa-miR-5690, hsa-miR-5691,
hsa-miR-5692a, hsa-miR-5692b, hsa-miR-5692c, hsa-miR-5693, hsa-miR-5694, hsa-miR-5695, hsa-miR-5696, hsa-miR-5697, hsa-miR-5698, hsa-miR-5699-3p, hsa-miR-570-3p, hsa-miR-5700, hsa-miR-5702, hsa-miR-5703, hsa-miR-5704, hsa-miR-5706, hsa-miR-571, hsa-miR-573, hsa-miR-5739, hsa-miR-574-3p, hsa-miR-574-5p, hsa-miR-576-3p, hsa-miR-576-5p, hsa-miR-577, hsa-miR-5787,
hsa-miR-579-3p, hsa-miR-580-3p, hsa-miR-580-5p, hsa-miR-582-5p, hsa-miR-583, hsa-miR-586, hsa-miR-587, hsa-miR-588, hsa-miR-589-5p, hsa-miR-590-3p, hsa-miR-590-5p, hsa-miR-591, hsa-miR-595, hsa-miR-598-3p, hsa-miR-599, hsa-miR-603, hsa-miR-605-3p, hsa-miR-606, hsa-miR-607, hsa-miR-6070, hsa-miR-6071, hsa-miR-6073, hsa-miR-6074, hsa-miR-6076, hsa-miR-6077,
hsa-miR-6079, hsa-miR-608, hsa-miR-6081, hsa-miR-6083, hsa-miR-6086, hsa-miR-6088, hsa-miR-6089, hsa-miR-610, hsa-miR-612, hsa-miR-6124, hsa-miR-6127, hsa-miR-6129, hsa-miR-613, hsa-miR-6130, hsa-miR-6131, hsa-miR-6132, hsa-miR-6133, hsa-miR-6134, hsa-miR-615-3p, hsa-miR-616-5p, hsa-miR-6165, hsa-miR-619-5p, hsa-miR-620, hsa-miR-623, hsa-miR-624-3p,
hsa-miR-625-3p, hsa-miR-625-5p, hsa-miR-627-3p, hsa-miR-629-3p, hsa-miR-631, hsa-miR-633, hsa-miR-634, hsa-miR-636, hsa-miR-637, hsa-miR-638, hsa-miR-642a-5p, hsa-miR-642b-5p, hsa-miR-645, hsa-miR-646, hsa-miR-647, hsa-miR-648, hsa-miR-649, hsa-miR-6499-3p, hsa-miR-650, hsa-miR-6500-3p, hsa-miR-6500-5p, hsa-miR-6501-3p, hsa-miR-6501-5p, hsa-miR-6502-5p, hsa-miR-6504-3p,
hsa-miR-6504-5p, hsa-miR-6506-5p, hsa-miR-6507-3p, hsa-miR-6507-5p, hsa-miR-6508-3p, hsa-miR-6508-5p, hsa-miR-6509-3p, hsa-miR-6509-5p, hsa-miR-651-3p, hsa-miR-651-5p, hsa-miR-6511a-5p, hsa-miR-6511b-5p, hsa-miR-6512-3p, hsa-miR-6512-5p, hsa-miR-6513-3p, hsa-miR-6513-5p, hsa-miR-6514-3p, hsa-miR-6515-3p, hsa-miR-6515-5p, hsa-miR-6516-3p, hsa-miR-6516-5p, hsa-miR-652-3p, hsa-miR-652-5p, hsa-miR-653-3p, hsa-miR-653-5p,
hsa-miR-654-5p, hsa-miR-655-3p, hsa-miR-655-5p, hsa-miR-656-3p, hsa-miR-656-5p, hsa-miR-657, hsa-miR-659-3p, hsa-miR-660-3p, hsa-miR-660-5p, hsa-miR-661, hsa-miR-663a, hsa-miR-663b, hsa-miR-664a-5p, hsa-miR-664b-3p, hsa-miR-665, hsa-miR-670-3p, hsa-miR-670-5p, hsa-miR-671-5p, hsa-miR-6715a-3p, hsa-miR-6715b-3p, hsa-miR-6715b-5p, hsa-miR-6716-5p, hsa-miR-6718-5p, hsa-miR-6720-3p, hsa-miR-6720-5p,
hsa-miR-6721-5p, hsa-miR-6722-3p, hsa-miR-6727-3p, hsa-miR-6728-3p, hsa-miR-6728-5p, hsa-miR-6729-3p, hsa-miR-6729-5p, hsa-miR-6730-5p, hsa-miR-6731-5p, hsa-miR-6733-3p, hsa-miR-6733-5p, hsa-miR-6734-3p, hsa-miR-6734-5p, hsa-miR-6735-3p, hsa-miR-6736-3p, hsa-miR-6736-5p, hsa-miR-6737-3p, hsa-miR-6737-5p, hsa-miR-6738-3p, hsa-miR-6738-5p, hsa-miR-6739-3p, hsa-miR-6739-5p, hsa-miR-6740-3p, hsa-miR-6741-3p, hsa-miR-6742-3p,
hsa-miR-6742-5p, hsa-miR-6743-3p, hsa-miR-6744-3p, hsa-miR-6745, hsa-miR-6746-5p, hsa-miR-6747-3p, hsa-miR-6747-5p, hsa-miR-6748-3p, hsa-miR-6749-3p, hsa-miR-675-5p, hsa-miR-6750-3p, hsa-miR-6750-5p, hsa-miR-6751-3p, hsa-miR-6751-5p, hsa-miR-6752-5p, hsa-miR-6753-3p, hsa-miR-6754-5p, hsa-miR-6755-3p, hsa-miR-6756-3p, hsa-miR-6756-5p, hsa-miR-6757-3p, hsa-miR-6758-3p, hsa-miR-6758-5p, hsa-miR-6760-3p, hsa-miR-6760-5p,
hsa-miR-6761-3p, hsa-miR-6761-5p, hsa-miR-6762-5p, hsa-miR-6763-5p, hsa-miR-6764-3p, hsa-miR-6764-5p, hsa-miR-6765-3p, hsa-miR-6766-3p, hsa-miR-6766-5p, hsa-miR-6767-3p, hsa-miR-6768-3p, hsa-miR-6768-5p, hsa-miR-6769a-5p, hsa-miR-6769b-3p, hsa-miR-6769b-5p, hsa-miR-6770-5p, hsa-miR-6771-3p, hsa-miR-6771-5p, hsa-miR-6773-3p, hsa-miR-6776-5p, hsa-miR-6777-3p, hsa-miR-6777-5p, hsa-miR-6778-3p, hsa-miR-6778-5p, hsa-miR-6779-5p,
hsa-miR-6780a-3p, hsa-miR-6780a-5p, hsa-miR-6780b-3p, hsa-miR-6780b-5p, hsa-miR-6781-3p, hsa-miR-6782-5p, hsa-miR-6783-3p, hsa-miR-6783-5p, hsa-miR-6784-5p, hsa-miR-6785-5p, hsa-miR-6787-3p, hsa-miR-6787-5p, hsa-miR-6788-5p, hsa-miR-6789-3p, hsa-miR-6790-3p, hsa-miR-6791-5p, hsa-miR-6792-3p, hsa-miR-6792-5p, hsa-miR-6793-3p, hsa-miR-6793-5p, hsa-miR-6794-3p, hsa-miR-6794-5p, hsa-miR-6795-5p, hsa-miR-6796-3p, hsa-miR-6796-5p,
hsa-miR-6797-3p, hsa-miR-6797-5p, hsa-miR-6798-3p, hsa-miR-6799-3p, hsa-miR-6799-5p, hsa-miR-6800-3p, hsa-miR-6800-5p, hsa-miR-6801-3p, hsa-miR-6801-5p, hsa-miR-6803-5p, hsa-miR-6804-3p, hsa-miR-6805-3p, hsa-miR-6805-5p, hsa-miR-6807-5p, hsa-miR-6808-3p, hsa-miR-6808-5p, hsa-miR-6809-3p, hsa-miR-6809-5p, hsa-miR-6810-3p, hsa-miR-6810-5p, hsa-miR-6811-3p, hsa-miR-6811-5p, hsa-miR-6812-3p, hsa-miR-6812-5p, hsa-miR-6813-3p,
hsa-miR-6814-5p, hsa-miR-6816-5p, hsa-miR-6817-3p, hsa-miR-6817-5p, hsa-miR-6818-5p, hsa-miR-6819-5p, hsa-miR-6820-3p, hsa-miR-6821-3p, hsa-miR-6821-5p, hsa-miR-6822-5p, hsa-miR-6823-3p, hsa-miR-6824-3p, hsa-miR-6825-5p, hsa-miR-6826-3p, hsa-miR-6827-3p, hsa-miR-6828-3p, hsa-miR-6828-5p, hsa-miR-6829-5p, hsa-miR-6830-3p, hsa-miR-6830-5p, hsa-miR-6831-3p, hsa-miR-6831-5p, hsa-miR-6832-3p, hsa-miR-6832-5p, hsa-miR-6833-3p,
hsa-miR-6833-5p, hsa-miR-6834-5p, hsa-miR-6835-3p, hsa-miR-6835-5p, hsa-miR-6836-3p, hsa-miR-6836-5p, hsa-miR-6837-3p, hsa-miR-6837-5p, hsa-miR-6838-3p, hsa-miR-6838-5p, hsa-miR-6839-5p, hsa-miR-6840-3p, hsa-miR-6840-5p, hsa-miR-6841-5p, hsa-miR-6842-3p, hsa-miR-6842-5p, hsa-miR-6843-3p, hsa-miR-6844, hsa-miR-6845-3p, hsa-miR-6845-5p, hsa-miR-6846-3p, hsa-miR-6846-5p, hsa-miR-6847-3p, hsa-miR-6847-5p, hsa-miR-6848-3p,
hsa-miR-6848-5p, hsa-miR-6849-3p, hsa-miR-6849-5p, hsa-miR-6850-3p, hsa-miR-6851-3p, hsa-miR-6851-5p, hsa-miR-6852-5p, hsa-miR-6854-5p, hsa-miR-6855-3p, hsa-miR-6855-5p, hsa-miR-6856-3p, hsa-miR-6856-5p, hsa-miR-6857-3p, hsa-miR-6857-5p, hsa-miR-6858-5p, hsa-miR-6859-5p, hsa-miR-6860, hsa-miR-6861-3p, hsa-miR-6862-5p, hsa-miR-6863, hsa-miR-6864-3p, hsa-miR-6865-3p, hsa-miR-6866-3p, hsa-miR-6867-3p, hsa-miR-6867-5p,
hsa-miR-6868-3p, hsa-miR-6868-5p, hsa-miR-6869-5p, hsa-miR-6870-3p, hsa-miR-6870-5p, hsa-miR-6871-5p, hsa-miR-6872-3p, hsa-miR-6873-3p, hsa-miR-6873-5p, hsa-miR-6874-5p, hsa-miR-6875-3p, hsa-miR-6875-5p, hsa-miR-6877-5p, hsa-miR-6878-3p, hsa-miR-6878-5p, hsa-miR-6879-3p, hsa-miR-6880-5p, hsa-miR-6881-3p, hsa-miR-6882-3p, hsa-miR-6883-3p, hsa-miR-6883-5p, hsa-miR-6884-3p, hsa-miR-6884-5p, hsa-miR-6885-3p, hsa-miR-6885-5p,
hsa-miR-6886-3p, hsa-miR-6887-3p, hsa-miR-6887-5p, hsa-miR-6889-5p, hsa-miR-6890-3p, hsa-miR-6890-5p, hsa-miR-6892-3p, hsa-miR-6893-3p, hsa-miR-6893-5p, hsa-miR-6894-5p, hsa-miR-6895-3p, hsa-miR-6895-5p, hsa-miR-7-1-3p, hsa-miR-7-2-3p, hsa-miR-7-5p, hsa-miR-708-3p, hsa-miR-708-5p, hsa-miR-7106-5p, hsa-miR-7107-3p, hsa-miR-7107-5p, hsa-miR-7108-3p, hsa-miR-7108-5p, hsa-miR-7109-3p, hsa-miR-7109-5p, hsa-miR-711,
hsa-miR-7110-3p, hsa-miR-7110-5p, hsa-miR-7111-3p, hsa-miR-7111-5p, hsa-miR-7113-3p, hsa-miR-7114-3p, hsa-miR-7114-5p, hsa-miR-7150, hsa-miR-7151-3p, hsa-miR-7151-5p, hsa-miR-7152-3p, hsa-miR-7153-3p, hsa-miR-7153-5p, hsa-miR-7154-3p, hsa-miR-7156-3p, hsa-miR-7156-5p, hsa-miR-7157-3p, hsa-miR-7158-3p, hsa-miR-7159-3p, hsa-miR-7159-5p, hsa-miR-7160-3p, hsa-miR-7160-5p, hsa-miR-7162-3p, hsa-miR-7162-5p, hsa-miR-744-3p,
hsa-miR-744-5p, hsa-miR-758-3p, hsa-miR-759, hsa-miR-761, hsa-miR-762, hsa-miR-764, hsa-miR-765, hsa-miR-766-3p, hsa-miR-766-5p, hsa-miR-767-3p, hsa-miR-767-5p, hsa-miR-769-3p, hsa-miR-769-5p, hsa-miR-770-5p, hsa-miR-7703, hsa-miR-7845-5p, hsa-miR-7847-3p, hsa-miR-7849-3p, hsa-miR-7850-5p, hsa-miR-7851-3p, hsa-miR-7852-3p, hsa-miR-7853-5p, hsa-miR-7855-5p, hsa-miR-7856-5p, hsa-miR-7973,
hsa-miR-7975, hsa-miR-7976, hsa-miR-7977, hsa-miR-802, hsa-miR-8052, hsa-miR-8054, hsa-miR-8055, hsa-miR-8056, hsa-miR-8058, hsa-miR-8059, hsa-miR-8062, hsa-miR-8063, hsa-miR-8065, hsa-miR-8066, hsa-miR-8067, hsa-miR-8068, hsa-miR-8070, hsa-miR-8071, hsa-miR-8073, hsa-miR-8075, hsa-miR-8077, hsa-miR-8078, hsa-miR-8079, hsa-miR-8080, hsa-miR-8082,
hsa-miR-8083, hsa-miR-8084, hsa-miR-8085, hsa-miR-8087, hsa-miR-8485, hsa-miR-873-3p, hsa-miR-873-5p, hsa-miR-874-3p, hsa-miR-874-5p, hsa-miR-877-3p, hsa-miR-877-5p, hsa-miR-885-5p, hsa-miR-887-5p, hsa-miR-888-3p, hsa-miR-888-5p, hsa-miR-891a-3p, hsa-miR-891a-5p, hsa-miR-891b, hsa-miR-892a, hsa-miR-892c-3p, hsa-miR-892c-5p, hsa-miR-9-3p, hsa-miR-9-5p, hsa-miR-921, hsa-miR-922,
hsa-miR-924, hsa-miR-92a-1-5p, hsa-miR-92a-2-5p, hsa-miR-92a-3p, hsa-miR-92b-3p, hsa-miR-93-3p, hsa-miR-93-5p, hsa-miR-935, hsa-miR-936, hsa-miR-937-5p, hsa-miR-938, hsa-miR-939-3p, hsa-miR-939-5p, hsa-miR-940, hsa-miR-942-5p, hsa-miR-95-5p, hsa-miR-96-3p, hsa-miR-98-5p
